# GOBP_NEGATIVE_REGULATION_OF_DENDRITIC_CELL_APOPTOTIC_PROCESS

Organism: Homo sapiens
Source: MSigDB 2026.2.Hs, GO biological process

negative regulation of dendritic cell apoptotic process

Members (7):
- AXL (AXL receptor tyrosine kinase)
- CCL19 (C-C motif chemokine ligand 19)
- CCL21 (C-C motif chemokine ligand 21)
- CCR7 (C-C motif chemokine receptor 7)
- CXCL12 (C-X-C motif chemokine ligand 12)
- GAS6 (growth arrest specific 6)
- LILRB1 (leukocyte immunoglobulin like receptor B1)

Exact source: GO:2000669
